PAN complex
Rattus norvegicus, Gene Ontology annotations

A complex that possesses poly(A)-specific ribonuclease activity; catalyzes the message-specific shortening of mRNA poly(A) tails. Contains at least two subunits, known as Pan2p and Pan3p in Saccharomyces.

Identifier: GO:0031251
Synonyms: poly(A) nuclease complex
Parent terms: is a exoribonuclease complex; part of cytoplasm
Aspect: cellular component
Evidence codes: IBA biological aspect of ancestor; IEA electronic annotation; ISO sequence orthology; ISS sequence or structural similarity

Genes annotated directly (2):
- Pan2 (poly(A) specific ribonuclease subunit PAN2): part of, IEA; ISS; IBA; ISO
- Pan3 (poly(A) specific ribonuclease subunit PAN3): part of, IEA; ISO
